Gene set: lymphocyte migration into lymphoid organs
Species: Homo sapiens
Database: Harmonizome dataset GO Biological Process Annotations 2025
Description: The movement of a lymphocyte within the lymphatic system into lymphoid organs such as lymph nodes, spleen or Peyer's patches, and its subsequent positioning within defined functional compartments such as sites of cell activation by antigen. (Gene Ontology, GO_0097021)
Link: http://amigo.geneontology.org/amigo/term/GO:0097021
Set type: biological process
Association: gene-biological process associations from curated gene annotations
Measurement: association by literature curation

Genes (7):
CCR7, CRTAM, FUT4, FUT7, NEDD9, RET, WNK1
